# NSC-88915

Organism: Homo sapiens
Source: Probes & Drugs

Targets (8):
- ADCY10 (adenylate cyclase 10): biochemical pActivity 5.96
- ATIC (5-aminoimidazole-4-carboxamide ribonucleotide formyltransferase/IMP cyclohydrolase): biochemical pActivity 4.86
- CDK5 (cyclin dependent kinase 5): biochemical pActivity 5.22
- CDK5R1 (cyclin dependent kinase 5 regulatory subunit 1): biochemical pActivity 5.22
- CYAC: biochemical pActivity 4.82
- PHLPP2 (PH domain and leucine rich repeat protein phosphatase 2): biochemical pActivity 4.96
- RHO (rhodopsin): biochemical pActivity 4.58
- TDP1 (tyrosyl-DNA phosphodiesterase 1): biochemical pActivity 5.11
